Artemether Metabolism Pathway
Mus musculus, PathWhiz, Enrichment Map gene sets

Identifier: PW000627
Note: members projected from human orthologs

Genes (2):
Cyp3a16, Ugt1a9
